Factor: USP7 (ubiquitin specific peptidase 7) (part 3 of 4)
Species: Homo sapiens
Database: GTRD 20.06
Method: at least one ChIP-seq meta-cluster of the factor in the promoter, -1000 to +100 bp from the transcription start site

Bound genes, continued:
IGF1, IGF1R, IGF2BP2, IGF2BP3, IGFBP2, IGFBP3, IGFBP6, IGFBP7, IGFBPL1, IGFLR1, IGHMBP2, IGHV1-18, IGHV1-24, IGHV1-3, IGHV1-67, IGHV3-13, IGHV7-81, IGHVII-60-1, IGLL1, IGLV1-51, IGLV2-28, IGLV2-33, IGLV3-19, IGLV3-21, IGLV3-32,
IGLV6-57, IGLV7-46, IGLVV-66, IGSF11, IGSF22, IGSF9, IKBKB, IKBKB-DT, IKBKG, IKZF1, IKZF2, IKZF3, IKZF4, IL12A-AS1, IL12B, IL16, IL17D, IL17RB, IL17RD, IL17RE, IL18BP, IL18R1, IL1RAP, IL20RA, IL21R,
IL23A, IL27RA, IL2RB, IL32, IL4R, IL5, IL5RA, IL6, IL6R, IL6ST, IL6ST-DT, IL9R, ILDR2, ILF2, ILF3, ILF3-DT, ILK, ILKAP, ILRUN, IMMP1L, IMMP2L, IMMT, IMP3, IMP4, IMPA1,
IMPDH1, IMPG1, INCA1, ING1, ING2, ING3, ING5, INHA, INIP, INKA1, INKA2, INKA2-AS1, INO80B, INO80B-WBP1, INO80D, INO80E, INPP4A, INPP5A, INPP5B, INPP5D, INPP5E, INPP5F, INPP5K, INPPL1, INSIG2,
INSL6, INSR, INTS1, INTS10, INTS11, INTS12, INTS13, INTS14, INTS15, INTS2, INTS4, INTS5, INTS6, INTS6-AS1, INTS6L, INTS6L-AS1, INTS7, INTS8, INVS, IP6K1, IP6K2, IPO11, IPO4, IPO5, IPO9,
IPO9-AS1, IPPK, IQCB1, IQCE, IQCH, IQCH-AS1, IQGAP1, IQSEC1, IRAG1-AS1, IRAK1, IRAK1BP1, IRAK2, IRAK4, IREB2, IRF1, IRF2, IRF2-DT, IRF2BP1, IRF2BP2, IRF2BPL, IRF6, IRF7, IRF9, IRGQ, IRS1,
IRS2, IRX5, ISCA2, ISCU, ISG15, ISG20, ISG20L2, ISL2, ISLR2, ISM1, ISM2, ISOC1, IST1, ISY1, ISY1-RAB43, ITCH, ITFG1, ITFG2-AS1, ITGA1, ITGA3, ITGA4, ITGA5, ITGA7, ITGA9, ITGA9-AS1,
ITGAL, ITGAV, ITGB1BP1, ITGB2, ITGB3BP, ITGB4, ITGB5, ITIH4, ITK, ITLN2, ITM2A, ITM2C, ITPK1, ITPKC, ITPR1, ITPR3, ITPRIP, ITPRIPL1, ITSN1, ITSN2, IVD, IVNS1ABP, IZUMO4, JADE1, JADE2,
JAG1, JAGN1, JAK2, JAK3, JAKMIP2, JAM3, JAML, JARID2, JARID2-AS1, JCAD, JDP2, JKAMP, JMJD1C, JMJD4, JMJD6, JMJD7, JMJD7-PLA2G4B, JMJD8, JOSD1, JOSD2, JPH1, JPT1, JPT2, JPX, JRK,
JRKL, JSRP1, JUND, JUP, KANK1, KANK2, KANK4, KANSL1, KANSL1-AS1, KANSL1L, KANSL2, KANSL3, KANTR, KARS1, KAT14, KAT2A, KAT2B, KAT5, KAT6A, KAT6B, KAT8, KATNA1, KATNAL2, KATNB1, KATNBL1,
KAZALD1, KAZALD1-DT, KAZN, KBTBD11-OT1, KBTBD2, KBTBD4, KBTBD6, KBTBD6-DT, KBTBD7, KBTBD8, KCMF1, KCNA1, KCNA2, KCNAB2, KCNB1, KCNC1, KCNH1, KCNH2, KCNH4, KCNH6, KCNH7, KCNIP1-AS1, KCNIP2, KCNJ2, KCNJ2-AS1,
KCNJ4, KCNJ5, KCNJ5-AS1, KCNK10, KCNK12, KCNK3, KCNK4, KCNK5, KCNK6, KCNN3, KCNQ1OT1, KCNQ2, KCNQ4, KCNQ5, KCNS2, KCNT1, KCTD1, KCTD10, KCTD16, KCTD18, KCTD19, KCTD21, KCTD21-AS1, KCTD5, KCTD6,
KCTD7, KCTD8, KCTD9, KDELR1, KDELR3, KDM1A, KDM1B, KDM2A, KDM2B, KDM3A, KDM3B, KDM4C, KDM4D, KDM5A, KDM5B, KDM5C, KDM5D, KDM6A, KDM7A, KDM7A-DT, KEAP1, KGD4, KHDC1, KHDC1-AS1, KHDC4,
KHDRBS3, KHK, KHNYN, KHSRP, KIAA0232, KIAA0513, KIAA0586, KIAA0753, KIAA0825, KIAA0930, KIAA1143, KIAA1191, KIAA1217, KIAA1328, KIAA1586, KIAA1614, KIAA1671, KIAA1958, KIAA2013, KICS2, KIF11, KIF13A, KIF13B, KIF14, KIF15,
KIF16B, KIF17, KIF18A, KIF18B, KIF1C, KIF21A, KIF21B, KIF22, KIF23, KIF23-AS1, KIF26A, KIF27, KIF2A, KIF2C, KIF3B, KIF5C, KIF7, KIFBP, KIFC1, KIFC2, KIRREL3, KIZ, KLC1, KLC2, KLC4,
KLF10, KLF13, KLF14, KLF15, KLF16, KLF2, KLF2-DT, KLF6, KLF7, KLHDC10, KLHDC3, KLHDC4, KLHDC8B, KLHL11, KLHL12, KLHL2, KLHL20, KLHL21, KLHL22, KLHL26, KLHL3, KLHL35, KLHL42, KLHL6, KLHL7,
KLHL8, KLHL9, KLLN, KMT2A, KMT2B, KMT2C, KMT2D, KMT2E, KMT5A, KMT5B, KMT5C, KNCN, KNL1, KNSTRN, KPNA1, KPNA4, KPNA5, KPNB1, KPNB1-DT, KPTN, KRABD2, KRABD3, KRABD5, KRAS, KRCC1,
KRI1, KRIT1, KRR1, KRT10, KRT10-AS1, KRT18, KRT73-AS1, KRT8, KRT8P10, KRT8P12, KRTAP5-14P, KRTAP5-AS1, KRTCAP2, KRTDAP, KSR1, KTN1, KTN1-AS1, KXD1, KYAT1, L2HGDH, L3HYPDH, L3MBTL1, L3MBTL3, LACC1, LACTB,
LACTB2, LACTB2-AS1, LAD1, LAGE3, LAIR1, LAMA3, LAMA4, LAMA5, LAMB1, LAMP1, LAMP2, LAMP3, LAMTOR2, LAMTOR3, LAMTOR4, LAMTOR5-AS1, LANCL1, LANCL2, LAP3, LAPTM4B, LAPTM5, LARGE2, LARP1, LARP1B, LARP6,
LARS1, LARS2, LAS1L, LASP1, LAT, LATS1, LAX1, LAYN, LBR, LBX1, LCDR, LCMT1, LCN8, LCOR, LCP1, LCP2, LDC1P, LDHA, LDHB, LDLR, LDLRAD4, LDLRAP1, LEF1, LEFTY1, LEMD2,
LEMD3, LEPR, LEPROT, LETM1, LFNG, LGALS1, LGALS2, LGALS3BP, LGALS8, LGALSL, LGI3, LGI4, LGMN, LGR6, LHB, LHFPL1, LHFPL4, LHFPL5, LHPP, LHX2, LHX6, LIG1, LIG4, LILRP2, LIMA1,
LIMCH1, LIMD1, LIMD2, LIME1, LIMS1, LIMS2, LIN37, LIN52, LIN54, LIN9, LINC00051, LINC00240, LINC00327, LINC00365, LINC00426, LINC00466, LINC00467, LINC00605, LINC00620, LINC00629, LINC00652, LINC00662, LINC00664, LINC00665, LINC00667,
LINC00680, LINC00682, LINC00850, LINC00853, LINC00861, LINC00869, LINC00877, LINC00881, LINC00896, LINC00910, LINC00933, LINC00937, LINC00954, LINC00960, LINC01003, LINC01056, LINC01116, LINC01124, LINC01128, LINC01140, LINC01144, LINC01149, LINC01152, LINC01163, LINC01210,
LINC01221, LINC01251, LINC01260, LINC01275, LINC01280, LINC01291, LINC01322, LINC01336, LINC01342, LINC01347, LINC01353, LINC01364, LINC01366, LINC01399, LINC01409, LINC01426, LINC01431, LINC01547, LINC01550, LINC01569, LINC01586, LINC01607, LINC01619, LINC01623, LINC01679,
LINC01686, LINC01703, LINC01745, LINC01775, LINC01844, LINC01849, LINC01861, LINC01864, LINC01890, LINC01902, LINC01919, LINC01970, LINC01972, LINC01979, LINC01990, LINC02028, LINC02029, LINC02090, LINC02166, LINC02168, LINC02202, LINC02210, LINC02217, LINC02236, LINC02268,
LINC02273, LINC02280, LINC02323, LINC02324, LINC02352, LINC02356, LINC02361, LINC02366, LINC02372, LINC02391, LINC02404, LINC02418, LINC02453, LINC02458, LINC02481, LINC02552, LINC02572, LINC02593, LINC02609, LINC02610, LINC02614, LINC02615, LINC02643, LINC02684, LINC02709,
LINC02731, LINC02733, LINC02739, LINC02762, LINC02764, LINC02774, LINC02777, LINC02798, LINC02800, LINC02846, LINC02851, LINC02863, LINC02875, LINC02944, LINC02981, LINC02982, LINC02987, LINC03002, LINC03009, LINC03021, LINC03033, LINC03051, LINC03052, LINC03143, LINC03146,
LINGO1, LINGO1-AS2, LINS1, LIPC, LIPT1, LIPT2, LIPT2-AS1, LITAF, LITATS1, LIX1, LIX1L-AS1, LLGL2, LLPH, LLPH-DT, LMAN2, LMAN2L, LMBR1, LMBRD1, LMBRD2, LMF1, LMNA, LMNB1, LMNB1-DT, LMNB2, LMNTD2,
LMO1, LMO2, LMO4, LMO7, LMO7-AS1, LMTK2, LMTK3, LNC-LBCS, LNCATV, LNCOC1, LNPK, LOC100419293, LOC100421173, LOC100422399, LOC100422497, LOC100506474, LOC100507053, LOC100507250, LOC100507562, LOC100996437, LOC100996660, LOC101927259, LOC101927344, LOC101927572, LOC101927687,
LOC101927702, LOC101927993, LOC101928053, LOC101928628, LOC101928796, LOC101928965, LOC101928994, LOC101929270, LOC101929408, LOC101929488, LOC101929566, LOC101929657, LOC102723305, LOC102723971, LOC102724087, LOC102724159, LOC105369147, LOC105369167, LOC105369728, LOC105370061, LOC105370103, LOC105370489, LOC105370532, LOC105370777, LOC105370792,
LOC105370921, LOC105371062, LOC105371083, LOC105371735, LOC105371773, LOC105371899, LOC105372165, LOC105372295, LOC105372430, LOC105372480, LOC105372705, LOC105373974, LOC105374308, LOC105374971, LOC105375903, LOC105376060, LOC105376892, LOC105377134, LOC105378289, LOC107984948, LOC107985213, LOC107985532, LOC107985792, LOC107986277, LOC122526780,
LOC124900192, LOC124900193, LOC124900200, LOC124900316, LOC124900339, LOC124900372, LOC124900406, LOC124901355, LOC124901405, LOC124901582, LOC124902108, LOC124902769, LOC124902847, LOC124902860, LOC124903031, LOC124903670, LOC124903852, LOC124903931, LOC124904154, LOC124904411, LOC124904522, LOC124904542, LOC124904613, LOC124904695, LOC124904890,
LOC124904917, LOC124905170, LOC124905258, LOC124907725, LOC124908064, LOC124909376, LOC127814295, LOC283683, LOC317727, LOC388282, LOC400622, LOC441239, LOC729732, LOC730668, LOH12CR2, LONP2, LONRF1, LONRF3, LOX, LOXL1, LOXL1-AS1, LOXL2, LOXL3, LOXL4, LPAR2,
LPAR5, LPGAT1, LPGAT1-AS1, LPIN2, LPIN3, LPXN, LRATD2, LRCH1, LRCH3, LRCH4, LRFN2, LRFN3, LRGUK, LRIF1, LRIG2-DT, LRIG3, LRIG3-DT, LRP2BP, LRP3, LRP4, LRP6, LRPAP1, LRPPRC, LRR1, LRRC1,
LRRC14, LRRC14B, LRRC20, LRRC23, LRRC24, LRRC32, LRRC34, LRRC36, LRRC37A3, LRRC37A5P, LRRC37A6P, LRRC37B, LRRC4, LRRC40, LRRC41, LRRC43, LRRC46, LRRC56, LRRC57, LRRC58, LRRC59, LRRC61, LRRC63, LRRC71, LRRC75A,
LRRC8A, LRRC8B, LRRC8C, LRRC8C-DT, LRRC8D, LRRC8E, LRRC9, LRRCC1, LRRD1, LRRFIP1, LRRFIP2, LRRIQ3, LRRK1, LRSAM1, LRWD1, LSG1, LSM10, LSM11, LSM12, LSM14A, LSM14B, LSM2, LSM4, LSM5, LSM6,
LSM7, LSM8, LSP1, LSS, LST1, LTA4H, LTAP1, LTB4R, LTB4R2, LTBP2, LTBP3, LTBP4, LTN1, LTO1, LUC7L2, LUC7L3, LUCAT1, LUZP1, LY6E, LYAR, LYPD5, LYPLA1, LYPLA2, LYPLAL1, LYPLAL1-DT,
LYRM1, LYRM2, LYRM7, LYRM9, LYSMD1, LYSMD2, LZIC, LZTFL1, LZTR1, LZTS2, LZTS3, MACF1, MACIR, MACO1, MACROD1, MAD1L1, MAD2L1BP, MAD2L2, MADCAM1, MADD, MAEA, MAEL, MAF, MAF1, MAFA,
MAFB, MAFG, MAGI1, MAGI3, MAGIX, MAGOH, MAGOH-DT, MAGOHB, MAIP1, MAK16, MALAT1, MALT1, MAML1, MAML2, MAML3, MAN1A1, MAN1A2, MAN1B1, MAN1C1, MAN2A1, MAN2A2, MAN2B1, MAN2B2, MANBA, MANEA,
MANEAL, MANSC1, MAP1LC3B, MAP1LC3B2, MAP1S, MAP2, MAP2K2, MAP2K3, MAP2K4, MAP2K5, MAP2K5-DT, MAP2K6, MAP2K7, MAP3K10, MAP3K12, MAP3K15, MAP3K5, MAP3K6, MAP3K7CL, MAP4, MAP4K1, MAP4K1-AS1, MAP4K4, MAP7D1, MAP7D3,
MAPDA, MAPK1, MAPK10, MAPK12, MAPK14, MAPK1IP1L, MAPK3, MAPK6, MAPK6-DT, MAPK8IP2, MAPK8IP3, MAPK9, MAPK9-DT, MAPKAP1, MAPKAPK2, MAPKAPK3, MAPKAPK5, MAPKAPK5-AS1, MAPKBP1, MAPRE2, MAPT, MARCHF10, MARCHF10-DT, MARCHF4, MARCHF5,
MARCHF6, MARCHF6-DT, MARCHF9, MARF1, MARK2, MARK3, MARK4, MARS1, MARS2, MARVELD1, MARVELD3, MAST1, MAST2, MAST3, MAST4, MASTL, MAT2A, MAT2B, MATCAP1, MATCAP2, MATK, MATN2, MATR3, MAVS, MAZ,
MB, MBD2, MBD3, MBD3L1, MBD4, MBD5, MBD6, MBIP, MBL1P, MBLAC2, MBNL3, MBOAT1, MBOAT7, MBP, MBTD1, MBTPS1, MBTPS2, MC4R, MC5R, MCAT, MCC, MCCC1, MCCC2, MCEE, MCF2L,
MCF2L2, MCL1, MCM10, MCM2, MCM3, MCM3AP, MCM3AP-AS1, MCM4, MCM7, MCM8, MCM9, MCMBP, MCOLN1, MCPH1, MCPH1-DT, MCRIP1, MCRIP2, MCRS1, MCTP1, MCTP2, MCTS2, MDC1, MDFIC, MDH1, MDH1B,
MDH2, MDM2, MDM4, MDN1, MEA1, MEAK7, MECOM, MECP2, MECR, MED1, MED10, MED11, MED12, MED12L, MED13, MED13L, MED14, MED15, MED16, MED17, MED19, MED20, MED22, MED23, MED24,
MED26, MED27, MED28, MED28-DT, MED29, MED30, MED31, MED4, MED6, MED7, MED8, MED9, MEF2A, MEF2C-AS2, MEF2D, MEGF6, MEGF9, MEIS2, MELK, MELTF, MELTF-AS1, MEMO1, MEMO1P4, MEN1, MEPCE,
MESD, METAP1, METAP1D, METAP2, Metazoa_SRP, METRNL, METTL13, METTL14, METTL14-DT, METTL15, METTL16, METTL17, METTL18, METTL21A, METTL22, METTL23, METTL24, METTL25, METTL25B, METTL26, METTL27, METTL2A, METTL2B, METTL4, METTL5,
METTL6, METTL9, MEX3B, MEX3C, MEX3D, MFAP1, MFAP3, MFAP4, MFF, MFF-DT, MFGE8, MFHAS1, MFN1, MFN2, MFNG, MFSD1, MFSD11, MFSD12, MGA, MGAT1, MGAT2, MGAT3, MGAT4A, MGAT4B, MGAT5,
MGAT5B, MGC16275, MGLL, MGME1, MGMT, MGP, MGRN1, MGST3, MHENCR, MIA2, MIA2-AS1, MIA3, MIAT, MIB2, MICAL2, MICAL3, MICALL1, MICB, MICOS13, MICU1, MICU2, MID1IP1, MIDEAS, MIDEAS-AS1, MIDN,
MIEF1, MIEF2, MIEN1, MIER2, MIF, MIGA1, MIGA2, MIIP, MILIP, MIMS2, MINCR, MINDY1, MINDY2, MINDY2-DT, MINDY3, MINK1, MIPEP, MIR1244-3, MIR1284, MIR1302-3, MIR132, MIR142HG, MIR148B, MIR150, MIR153-1,
MIR155HG, MIR17HG, MIR181A2HG, MIR193A, MIR193B, MIR194-2HG, MIR210, MIR210HG, MIR2113HG, MIR2117HG, MIR212, MIR223HG, MIR22HG, MIR23A, MIR27A, MIR298, MIR301B, MIR3124, MIR3142HG, MIR3178, MIR3180-5, MIR3181, MIR3186, MIR3188, MIR3190,
MIR3196, MIR3199-2, MIR3202-2, MIR320A, MIR3613, MIR3663, MIR3678, MIR3681HG, MIR378A, MIR3912, MIR3913-1, MIR3928, MIR3936HG, MIR4258, MIR4425, MIR4432HG, MIR4435-2HG, MIR4437, MIR4448, MIR4449, MIR4453HG, MIR4470, MIR4482, MIR4487, MIR449C,
MIR4500HG, MIR4505, MIR4512, MIR4515, MIR4519, MIR4521, MIR4530, MIR4531, MIR4638, MIR4672, MIR4674, MIR4710, MIR4716, MIR4727, MIR4733, MIR4734, MIR4736, MIR4754, MIR4787, MIR5087, MIR5091, MIR5093, MIR5188, MIR548AW, MIR548H5,
MIR567, MIR5695, MIR5696, MIR5708, MIR599, MIR606, MIR6068, MIR638, MIR6720, MIR6781, MIR6790, MIR6813, MIR6853, MIR6855, MIR7-3, MIR7-3HG, MIR7153, MIR7155, MIR759, MIR762HG, MIR7977, MIR875, MIR9-1HG, MIR9-3HG, MIR933,
MIR934, MIR942, MIRLET7I, MIRLET7IHG, MIS12, MIS18A, MIS18BP1, MISP3, MITD1, MIX23, MIXL1, MKI67, MKKS, MKLN1, MKLN1-AS, MKNK1, MKNK2, MKRN2, MKRN3, MKS1, MKX, MLEC, MLF2, MLH1, MLH3,
MLLT1, MLLT10, MLLT6, MLST8, MLX, MLXIPL, MLYCD, MMAB, MMACHC, MMADHC, MMD, MMGT1, MMP11, MMP28, MMRN1, MMS19, MMS22L, MMUT, MNAT1, MND1, MNMIP1, MNT, MNX1, MOB1B, MOB3A,
MOB3B, MOB3C, MOB4, MOCS3, MOGS, MOK, MON1A, MON1B, MON2, MORC3, MORC4, MORF4L1, MORF4L2, MORN1, MORN2, MORN3, MORN5, MOSMO, MOSPD1, MOSPD3, MOV10L1, MPDU1, MPDU1-AS1, MPG, MPHOSPH10,
MPHOSPH6, MPHOSPH9, MPI, MPLKIP, MPND, MPP1, MPP2, MPP3, MPPE1, MPRIP, MPST, MPZL3, MRE11, MREG, MRFAP1, MRFAP1L1, MRGPRG-AS1, MRM1, MRM2, MRO, MROCKI, MROH1, MROH5, MROH6, MROH8,
MRPL1, MRPL10, MRPL11, MRPL12, MRPL13, MRPL14, MRPL15, MRPL16, MRPL17, MRPL2, MRPL20, MRPL20-AS1, MRPL21, MRPL22, MRPL24, MRPL27, MRPL3, MRPL30, MRPL32, MRPL33, MRPL34, MRPL35, MRPL38, MRPL39, MRPL4,
MRPL42, MRPL43, MRPL44, MRPL45, MRPL46, MRPL47, MRPL48, MRPL49, MRPL50, MRPL51, MRPL53, MRPL54, MRPL55, MRPL58, MRPL9, MRPS10, MRPS11, MRPS12, MRPS14, MRPS15, MRPS16, MRPS17, MRPS18A, MRPS21, MRPS22,
MRPS23, MRPS24, MRPS25, MRPS27, MRPS28, MRPS30, MRPS30-DT, MRPS31, MRPS31P5, MRPS33, MRPS34, MRPS35, MRPS5, MRPS7, MRS2, MRTFA, MRTFB, MS4A14, MS4A15, MS4A7, MSANTD2, MSANTD2-AS1, MSANTD3, MSC-AS1, MSH3,
MSH5, MSH5-SAPCD1, MSH6, MSI2, MSL2, MSL3, MSL3P1, MSMO1, MSMP, MSS51, MST1, MST1R, MSTO1, MSX1, MT-CYB, MT-ND4, MT-ND4L, MT-TA, MT-TC, MT-TN, MT-TR, MT-TY, MT1E, MT1F, MT1X,
MT2A, MT3, MTA1, MTA1-DT, MTA2, MTA3, MTAP, MTBP, MTCH2, MTCL2, MTCO2P24, MTCO3P12, MTERF1, MTERF2, MTERF4, MTF2, MTFMT, MTFP1, MTFR1L, MTG1, MTG2, MTHFD1, MTHFD2P7, MTHFR, MTHFSD,
MTIF2, MTIF3, MTMR1, MTMR10, MTMR12, MTMR2, MTMR3, MTMR4, MTMR9, MTMR9LP, MTNAP1, MTND3P17, MTND4LP17, MTND5P11, MTPAP, MTPN, MTR, MTRES1, MTRF1, MTRF1L, MTRFR, MTRR, MTSS2, MTTP, MTURN,
MTUS1, MTX2, MUC1, MUC12, MUC12-AS1, MUCL1, MUL1, MUTYH, MVB12A, MVK, MVP, MX1, MX2, MXD1, MXD4, MXI1, MXRA7, MYADM, MYB, MYBBP1A, MYBL1, MYBL2, MYBPC1, MYCBP2, MYCBP2-AS1,
MYCBPAP, MYD88, MYDGF, MYH10, MYH9, MYL12-AS1, MYL12A, MYL12B, MYL3, MYL5, MYLIP, MYNN, MYO15B, MYO18A, MYO19, MYO1A, MYO1B, MYO1C, MYO1D, MYO3B-AS1, MYO5B, MYO6, MYO7A, MYO7B, MYO9A,
MYO9B, MYOM2, MYOM3, MYPOP, MYRF, MYRIP, MYSM1, MZT1, MZT2B, N4BP2, N4BP2L2, N4BP3, NAA10, NAA15, NAA20, NAA25, NAA38, NAA40, NAA50P2, NAA60, NAA80, NABP1, NABP2, NACC1, NADK,
NADK2, NAE1, NAGK, NAGLU, NAGPA, NAGPA-AS1, NAIF1, NALT1, NANOS1, NANOS3, NANP, NANS, NAP1L1, NAPA, NAPB, NAPEPLD, NAPRT, NARF, NARF-AS2, NARS1, NAT1, NAT10, NAT14, NAT9, NATD1,
NAV1, NAV2, NAXE, NBAS, NBEAL1, NBEAL2, NBN, NBPF1, NBPF11, NBPF12, NBPF25P, NBPF3, NBR1, NBR2, NCALD, NCAM1, NCAM1-AS2, NCAM2, NCAPD2, NCAPG, NCAPH, NCBP1, NCBP2, NCBP2AS2, NCBP3,
NCEH1, NCF2, NCK2, NCKAP1L, NCKIPSD, NCLN, NCMAP, NCOA1, NCOA3, NCOA4, NCOA5, NCOA6, NCOA7, NCOR1, NCSTN, NDC1, NDC80, NDE1, NDEL1, NDFIP1, NDFIP2, NDFIP2-AS1, NDNF, NDOR1, NDRG1,
NDRG3, NDRG4, NDST1, NDST3, NDUFA10, NDUFA11, NDUFA12, NDUFA13, NDUFA3, NDUFA6, NDUFA6-DT, NDUFA7, NDUFA9, NDUFAB1, NDUFAF1, NDUFAF5, NDUFAF6, NDUFAF8, NDUFB1, NDUFB10, NDUFB5, NDUFB6, NDUFB7, NDUFB8, NDUFB9,
NDUFC1, NDUFC2, NDUFC2-KCTD14, NDUFS2, NDUFS3, NDUFS4, NDUFS7, NDUFV1, NDUFV1-DT, NDUFV2, NDUFV3, NEAT1, NECAB2, NECAB3, NECTIN1, NECTIN3, NEDD1, NEDD4, NEDD4L, NEDD9, NEFM, NEIL1, NEIL2, NEIL3, NEK1,
NEK2-DT, NEK4, NEK5, NEK8, NEK9, NELFA, NELFB, NELFCD, NELFE, NEMF, NEMP2, NEMP2-DT, NENF, NEO1, NEPRO-AS1, NES, NET1, NETO2, NEURL1, NEURL1B, NEURL2, NEURL3, NEURL4, NF1, NFAT5,
NFATC2IP, NFATC4, NFE2L1, NFE2L1-DT, NFE2L2, NFE2L3, NFIA, NFIC, NFIX, NFKB2, NFKBIB, NFKBID, NFKBIL1, NFKBIZ, NFRKB, NFS1, NFXL1, NFYC, NGDN, NGFR, NGLY1, NGRN, NHLRC3, NHLRC4, NHSL3,
NIBAN2, NIBAN3, NIF3L1, NIN, NINJ2, NINJ2-AS1, NINL, NIP7, NIPA2, NIPAL1, NIPAL2, NIPBL, NIPSNAP1, NIPSNAP2, NIT1, NKAIN1, NKAIN4, NKAP, NKAPP1, NKD1, NKD2, NKIRAS1, NKIRAS2, NKTR, NKX2-1,
NKX2-5, NKX2-6, NLE1, NLGN1, NLGN2, NLK, NLN, NLRC5, NLRP1, NLRP3, NLRX1, NMB, NME1, NME1-NME2, NME4, NME6, NME7, NMNAT1, NMRAL1, NMRK1, NMT2, NMUR1, NNT, NOA1, NOB1,
NOC2L, NOC3L, NOC4L, NOCT, NOD1, NOD2, NOG, NOL10, NOL11, NOL12, NOL3, NOL4L, NOL6, NOL7, NOL8, NOLC1, NOM1, NONO, NOP10, NOP14, NOP2, NOP53, NOP56, NOP58, NOP9,
NOPCHAP1, NORAD, NOS1AP, NOSIP, NOTCH1, NOTUM, NOXA1, NPAS1, NPAS2, NPAT, NPC2, NPDC1, NPEPPSP1, NPHP1, NPHS1, NPIPB2, NPL, NPLOC4, NPM1, NPM2, NPM3, NPNT, NPPB, NPPC, NPR1,
NPR3, NPRL3, NPTN, NPTX2, NPW, NQO2, NQO2-AS1, NR1D1, NR1H2, NR1H3, NR2C1, NR2C2, NR2F1-AS1, NR3C1, NR4A1, NR4A2, NR6A1, NRARP, NRAV, NRDE2, NREP, NRG2, NRIP1, NRIP3, NRIP3-DT,
NRM, NRN1, NRN1L, NRP2, NRROS, NRSN1, NRSN2, NRSN2-AS1, NRXN2, NSA2, NSD2, NSD3, NSFL1C, NSG2, NSL1, NSMAF, NSMCE1, NSMCE1-DT, NSMCE2, NSMCE4A, NSMF, NSRP1, NSUN3, NSUN4, NSUN6,
NT5C2, NT5C3B, NT5DC1, NT5DC2, NT5DC3, NTAN1, NTAQ1, NTF3, NTF4, NTHL1, NTMT1, NTN1, NTN4, NTPCR, NTRK1, NUB1, NUBPL, NUCB1, NUCB1-AS1, NUCB2, NUCLEOLIN, NUDC, NUDCD1, NUDCD2, NUDT1,
NUDT11, NUDT14, NUDT17, NUDT18, NUDT19, NUDT2, NUDT21, NUDT22, NUDT3, NUDT4, NUDT5, NUDT6, NUDT8, NUF2, NUFIP1, NUMA1, NUMBL, NUP107, NUP160, NUP188, NUP205, NUP210, NUP214, NUP37, NUP54,
NUP58, NUP62CL, NUP85, NUP88, NUP93, NUP93-DT, NUP98, NUS1, NUSAP1, NUTF2, NUTM1, NXN, NXPE3, NYAP1, NYNRIN, OAF, OAS1, OAS2, OAS3, OAT, OAZ1, OAZ3, OBI1, OBSCN-AS1, OBSL1,
OCEL1, OCIAD2, OCRL, ODAD1, ODAD3, ODAD4, ODR4, OGDHL, OGFOD1, OGFOD3, OGFR, OGG1, OGT, OIP5, OIP5-AS1, OIT3, OLA1, OLA1P2, OLFM2, OLFM3, OLMALINC, OMA1, OOEP, OOEP-AS1, OPA1,
OPA3, OPLAH, OPN3, OPTN, OR11A1, OR11M1P, OR1F2P, ORAI1, ORAI2, ORC1, ORC3, ORC4, ORC5, ORC6, ORMDL1, ORMDL3, OS9, OSBP, OSBP2, OSBPL11, OSBPL1A, OSBPL5, OSBPL6, OSBPL8, OSBPL9,
OSCP1, OSGEPL1, OSGEPL1-AS1, OSGIN1, OSGIN2, OSM, OSR2, OST4, OSTF1, OSTM1, OTOP2, OTUB2, OTUD3, OTUD5, OTUD6B, OTUD6B-AS1, OTUD7A, OTULIN, OTULIN-DT, OTX1, OVCA2, OVOS2P, OXA1L, OXA1L-DT, OXCT1,
OXLD1, OXNAD1, OXSM, OXTR, P2RX4, P2RX5, P2RX6, P3H2, P3H2-AS1, P3H3, P3H4, P4HA1, P4HA3, P4HB, P4HTM, PA2G4, PABPC1L, PABPC4, PABPN1, PACRGL, PACS1, PACS2, PACSIN1, PACSIN2, PADI1,
PAF1, PAFAH1B1, PAFAH1B2, PAFAH1B3, PAFAH2, PAH, PAIP1, PAIP2, PAK1, PAK1IP1, PAK4, PAK6-AS1, PALD1, PALLD, PALM, PALM2, PALM3, PALMD, PAM, PAM16, PAN2, PANDAR, PANK3, PANK4, PANX1,
PANX2, PAQR3, PAQR4, PARD3, PARD3B, PARG, PARK7, PARL, PARP10, PARP12, PARP15, PARP16, PARP2, PARP3, PARP4, PARP8, PARP9, PARPBP, PARS2, PARVB, PATL2, PAX6, PAXBP1, PAXIP1, PAXIP1-DT,
PBDC1, PBLD, PBRM1, PBX1, PBX2, PBX3, PBX4, PC, PCAT18, PCAT7, PCBD2, PCBP1, PCBP1-AS1, PCBP3, PCBP4, PCCA, PCCB, PCDH1, PCDH9, PCDHAC1, PCDHB15, PCDHB3, PCDHGB6, PCDHGB7, PCED1A,
PCGF1, PCGF3, PCGF5, PCID2, PCIF1, PCK2, PCLAF, PCM1, PCMT1, PCMTD1, PCMTD2, PCNA, PCNP, PCNT, PCNX1, PCNX2, PCNX4, PCNX4-DT, PCOLCE, PCOLCE-AS1, PCSK1, PCSK2, PCSK5, PCSK7, PCTP,
PCYOX1, PCYOX1L, PCYT1A, PDAP1, PDCD11, PDCD2, PDCD5, PDCD6, PDCD6IP, PDCD6IPP2, PDCL, PDCL3, PDE11A, PDE1C, PDE2A, PDE2A-AS1, PDE3B, PDE4A, PDE4C, PDE4D, PDE4D-AS1, PDE4DIPP6, PDE5A, PDE6B, PDE6D,
PDE7A, PDE7B-AS1, PDE8A, PDE9A, PDF, PDGFA, PDGFRA, PDHX, PDIA3, PDIA4, PDIA5, PDIA6, PDIK1L, PDK2, PDK3, PDLIM2, PDLIM5, PDLIM7, PDP2, PDPR, PDPR2P, PDRG1, PDS5A, PDS5B, PDSS1,
PDXDC1, PDXK, PDXP, PDXP-DT, PDZD2, PDZD4, PDZD8, PDZD9, PEA15-AS1, PEAK1, PEBP4, PEBP4-AS1, PECR, PEDS1, PEDS1-UBE2V1, PEF1, PELI3, PELO, PELO-AS1, PELP1, PELP1-DT, PEMT, PEPD, PER1, PER2,
PER3, PET117, PEX1, PEX10, PEX11B, PEX11G, PEX12, PEX13, PEX14, PEX19, PEX2, PEX3, PEX39, PEX5, PEX5L, PEX7, PFAS, PFDN1, PFDN2, PFDN4, PFDN5, PFKFB2, PFKFB4, PFKM, PFN2,
PFN4, PGAM1, PGAM5, PGAP1, PGAP2, PGAP3, PGBD2, PGBD4, PGBD5, PGD, PGGHG, PGK1, PGLS, PGLS-DT, PGM1, PGM2, PGM3, PGP, PGPEP1, PGS1, PHB1, PHB2, PHC1, PHC3, PHF10,
PHF11, PHF19, PHF20, PHF20L1, PHF21A, PHF23, PHF24, PHF3, PHF5A, PHF7, PHF8, PHIP, PHKA1, PHKA2, PHKB, PHLDA1, PHLDA3, PHLPP1, PHLPP2, PHOSPHO1, PHOSPHO2, PHRF1, PHTF2, PHYH, PHYHIP,
PHYKPL, PI16, PI4K2B, PI4KA, PI4KB, PIANP, PIAS1, PIAS2, PIAS3, PIAS4, PIBF1, PICALM, PICART1, PICK1, PIDD1, PIERCE2, PIEZO1, PIGA, PIGC, PIGF, PIGG, PIGH, PIGK, PIGL, PIGM,
PIGN, PIGO, PIGO-AS1, PIGQ, PIGS, PIGT, PIGU, PIGV, PIGW, PIGX, PIGZ, PIK3AP1, PIK3C2B, PIK3C3, PIK3CB, PIK3CD, PIK3CD-AS2, PIK3IP1, PIK3R1, PIK3R2, PIK3R3, PIK3R5-DT, PIKFYVE, PIM1, PIM3,
PIMREG, PIN1, PIN1-DT, PIN4, PINK1, PINX1, PIP4K2A, PIP4K2B, PIP4K2C, PIP4P1, PIP4P2, PIP5K1A, PIP5K1B, PIP5K1C, PIP5KL1, PIPOX, PISD, PITHD1, PITPNA, PITPNA-AS1, PITPNB, PITPNC1, PITPNM1, PITPNM3, PIWIL4,
PIWIL4-AS1, PJA1, PJA2, PJVK, PKD1, PKD2, PKIA, PKIG, PKM, PKMYT1, PKN1, PKN2, PKNOX2, PLA2G12A, PLA2G15, PLA2G2C, PLA2G4C, PLA2G4E-AS1, PLA2G6, PLAAT5, PLAC8, PLAGL1, PLAGL2, PLAU, PLAUR,
PLBD2, PLCB2, PLCH2, PLCL2, PLCXD1, PLCXD2, PLD1, PLD2, PLD3, PLD5, PLD6, PLEC, PLEKHA4, PLEKHA6, PLEKHA7, PLEKHA8, PLEKHG3, PLEKHG4, PLEKHG5, PLEKHH1, PLEKHH3, PLEKHJ1, PLEKHM1, PLEKHM1P1, PLEKHM3,
PLEKHN1, PLEKHO1, PLGRKT, PLIN3, PLK2, PLK3, PLK4, PLLP, PLP2, PLPP3, PLPP5, PLPP6, PLRG1, PLSCR1, PLSCR3, PLXDC1, PLXNA3, PLXNB1, PLXNB3, PLXNC1, PM20D2, PMCH, PMEL, PMFBP1, PML,
PMM1, PMP22, PMPCA, PMPCB, PMS1, PMS2, PMS2P3, PNCK, PNKD, PNKP, PNMA8C, PNMT, PNO1, PNPLA3, PNPLA6, PNPLA8, PNPT1, PNRC1, PNRC1-DT, PNRC2, POC1B-GALNT4, POC5, POFUT1, POFUT4, POGK,
POGLUT1, POGLUT3, POGZ, POLA1, POLA2, POLD2, POLD3, POLD4, POLDIP2, POLDIP3, POLE, POLE2, POLE3, POLE4, POLG, POLG-DT, POLG2, POLH, POLI, POLK, POLM, POLN, POLQ, POLR1A, POLR1E,
POLR1F, POLR1G, POLR2B, POLR2C, POLR2E, POLR2F, POLR2G, POLR2I, POLR2J, POLR2J4, POLR2K, POLR2L, POLR2M, POLR3A, POLR3B, POLR3C, POLR3D, POLR3F, POLR3G, POLR3GL, POLR3H, POM121, POM121C, POM121L2, POMC,
POMGNT1, POMK, POMT1, PON2, POP1, POP4, POP5, POPDC1, POPDC1-AS1, POR, POT1, POU2AF1, POU2F2, POU3F2, POU5F1, POU6F1, PPARA, PPBPP2, PPCDC, PPDPF, PPEF1, PPFIA1, PPFIA3, PPFIA4, PPFIBP1,
PPHLN1, PPIA, PPIAP67, PPIAP68, PPIB, PPIE, PPIEL, PPIF, PPIG, PPIH, PPIL3, PPIL6, PPIP5K2, PPM1A, PPM1B, PPM1F, PPM1G, PPM1H, PPM1K, PPM1K-DT, PPM1L, PPM1M, PPM1N, PPOX, PPP1CA,
PPP1CB, PPP1CC, PPP1R11, PPP1R12B, PPP1R12C, PPP1R13L, PPP1R14B, PPP1R14B-AS1, PPP1R14C, PPP1R15A, PPP1R15B, PPP1R16A, PPP1R2, PPP1R21, PPP1R26, PPP1R3B, PPP1R3C, PPP1R3E, PPP2CA, PPP2CB, PPP2R2A, PPP2R2D, PPP2R3A, PPP2R3B, PPP2R3C,
PPP2R5B, PPP2R5C, PPP2R5D, PPP3CA, PPP3CA-DT, PPP3CC, PPP4C, PPP4R1, PPP4R2, PPP4R3B, PPP4R3B-DT, PPP4R4, PPP5C, PPP5D1P, PPP6R1, PPP6R2, PPP6R3, PPRC1, PPT1, PPT2, PPT2-EGFL8, PRADC1, PRAF2, PRAG1, PRAME,
PRAME-AS, PRANCR, PRC1, PRCC, PRDM1, PRDM10-DT, PRDM11, PRDM15, PRDM16, PRDM2, PRDM5, PRDX1, PRDX2, PRDX3, PRDX4, PRDX6, PRELID1, PRELID2, PRELID3A, PRELID3B, PRELID3BP5, PREX1, PRF1, PRH1, PRH1-PRR4,
PRICKLE1, PRICKLE3, PRIM1, PRIM2, PRKAA1, PRKAA2, PRKAB2, PRKACB, PRKAG1, PRKAG2, PRKAR1A, PRKAR2A, PRKAR2A-AS1, PRKCB, PRKCE, PRKCG, PRKCH, PRKCI, PRKCQ, PRKCQ-AS1, PRKCSH, PRKDC, PRKG1-AS1, PRKRA, PRKRIP1,
PRKY, PRLR, PRMT2, PRMT2IP, PRMT3, PRMT5, PRMT5-DT, PRMT7, PRNT, PROCA1, PROK2, PRORP, PROS1, PROSER1, PROSER2, PROSER2-AS1, PROX1, PROX1-AS1, PRP4K, PRPF18, PRPF19, PRPF3, PRPF31, PRPF38A, PRPF4,
PRPF40B, PRPF6, PRPF8, PRPH, PRPS1, PRPSAP2, PRR14L, PRR36, PRR4, PRR5, PRR7, PRRC1, PRRG2, PRRT1, PRRT3, PRSS12, PRSS23, PRSS27, PRSS48, PRSS51, PRSS56, PRSS57, PRTFDC1, PRTG, PRUNE1,
PRUNE2, PRXL2C, PSAT1, PSCA, PSD, PSD2, PSD2-AS1, PSD3, PSD4, PSEN1, PSEN2, PSIP1, PSKH1, PSMA1, PSMA2, PSMA4, PSMA7, PSMB1, PSMB4, PSMB5, PSMB7, PSMB9, PSMC1, PSMC3, PSMC4,
PSMC6, PSMD1, PSMD10, PSMD11, PSMD13, PSMD2, PSMD3, PSMD4, PSMD5, PSMD7, PSMD7-DT, PSMD8, PSME1, PSME2, PSME3, PSME4, PSMF1, PSMG1, PSMG2, PSMG3, PSMG3-AS1, PSMG4, PSORS1C1, PSRC1, PSTK,
PSTPIP1, PTBP3, PTCD1, PTCD2, PTCH1, PTCHD4, PTDSS2, PTEN, PTGDR2, PTGER4, PTGES2, PTGES2-DT, PTGES3, PTGR3, PTH1R, PTH2, PTHLH, PTK2B, PTK6, PTK7, PTMA, PTOV1, PTOV1-AS1, PTPA, PTPDC1,
PTPMT1, PTPN11, PTPN12, PTPN13, PTPN14, PTPN18, PTPN21, PTPN7, PTPRA, PTPRB, PTPRE, PTPRG-AS1, PTPRH, PTPRJ, PTPRK, PTPRN, PTPRN2, PTPRS, PTPRU, PTRH1, PTRH2, PTRHD1, PTS, PTTG1, PTTG1IP,
PUM1, PUM2, PUM3, PURG, PUS10, PUS3, PUS7L, PUSL1, PVT1, PWP2, PWWP2A, PXDN, PXK, PXMP2, PXMP4, PXN, PXN-AS1, PXYLP1, PYCR1, PYCR2, PYGB, PYGO1, PYGO2, PYHIN1, PYROXD2,
PYURF, QARS1, QDPR, QKI, QPCTL, QRICH1, QSER1, QSOX1, QSOX2, QTGAL, QTMAN, R3HCC1, R3HDM2, R3HDM2-DT, R3HDM4, RAB10, RAB11A, RAB11B-AS1, RAB11FIP1, RAB11FIP2, RAB11FIP3, RAB11FIP4, RAB11FIP5, RAB12, RAB13,
RAB15, RAB18, RAB21, RAB22A, RAB23, RAB24, RAB26, RAB28, RAB29, RAB2A, RAB2B, RAB31, RAB35, RAB37, RAB39A, RAB3D, RAB3IL1, RAB3IP, RAB3IP-DT, RAB40C, RAB4A, RAB4A-AS1, RAB4B, RAB5A, RAB5B,
RAB5C, RAB5IF, RAB6A, RAB7A, RAB8A, RAB9A, RABAC1, RABEP1, RABGAP1, RABGAP1L, RABGAP1L-DT, RABGEF1, RABGGTA, RABGGTB, RABL2A, RABL3, RABL6, RAC1, RAC3, RACK1, RAD17, RAD18, RAD23A, RAD50, RAD51C,
RAD52, RAD54B, RAD54L, RAD9A, RAD9B, RAE1, RAET1K, RAF1, RAG1, RAG2, RAI1, RAI14, RALB, RALGAPA1P1, RALGAPA2, RALGDS, RALGPS1, RALGPS2, RALY, RALYL, RAMAC, RAMP2, RAMP2-AS1, RAN, RANBP1,
RANBP10, RANBP2, RANBP3, RANBP3-DT, RANBP6, RANBP9, RANGAP1, RAP1GAP, RAP1GAP2, RAP2A, RAPGEF1, RAPGEF3, RAPGEF5, RAPGEFL1, RAPH1, RARA, RARS1, RARS2, RASA1, RASA4, RASAL1, RASGEF1B, RASGRF1, RASGRF2, RASGRP1,
RASGRP2, RASGRP3, RASIP1, RASL10A, RASL10B, RASL11A, RASL11B, RASSF1, RASSF1-AS1, RASSF3, RASSF3-AS1, RASSF5, RASSF7, RAVER1, RAVER2, RB1, RB1-DT, RB1CC1, RBAK, RBAK-RBAKDN, RBBP4, RBBP5, RBBP6, RBBP7, RBBP9,
RBCK1, RBFA, RBIS, RBKS, RBL2, RBM11, RBM12B, RBM12B-DT, RBM14, RBM14-RBM4, RBM15, RBM15-AS1, RBM15B, RBM17, RBM22, RBM25, RBM27, RBM27-POU4F3, RBM28, RBM3, RBM34, RBM38, RBM42, RBM43, RBM45
